# mitochondrial magnesium ion transmembrane transport

Organism: Sus scrofa
Source: Gene Ontology annotations
Aspect: biological process
Evidence codes: IBA biological aspect of ancestor; IEA electronic annotation

The process in which a magnesium ion (Mg2+) is transported across a mitochondrial membrane, into or out of the mitochondrion.

Genes annotated directly (2):
- MRS2 (magnesium transporter MRS2): involved in, IBA; IEA
- SLC41A3 (solute carrier family 41 member 3): involved in, IEA

Identifier: GO:0045016
Parent terms: is a magnesium ion transmembrane transport
